miRNA catabolic process
Rattus norvegicus, Gene Ontology annotations

The chemical reactions and pathways resulting in the breakdown of miRNA, microRNA, a class of single-stranded RNA molecules of about 21-23 nucleotides in length, which regulates gene expression.

Identifier: GO:0010587
Synonyms: microRNA catabolic process
Parent terms: is a RNA catabolic process; is a miRNA metabolic process
Child terms with annotated genes: target-directed miRNA degradation (8)
Aspect: biological process
Evidence codes: IBA biological aspect of ancestor; IEA electronic annotation; ISO sequence orthology; ISS sequence or structural similarity

Genes annotated directly (3):
- Zc3h12a (zinc finger CCCH type containing 12A): involved in, ISS; IEA; ISO
- Dis3l2 (DIS3-like 3'-5' exoribonuclease 2): involved in, IBA; IEA; ISO
- Tent4b (terminal nucleotidyltransferase 4B): involved in, ISO

Genes annotated directly: involved in, IEA; ISO (5):
Lin28a, Lin28b, Parn, Snd1, Tut4

Further genes annotated to more specific terms (8):
- Elob (elongin B)
- Elobl9 (elongin B like 9)
- Eloc (elongin C)
- ENSRNOG00000066836
- LOC134480734 (elongin-B-like)
- Oip5-as1 (OIP5 antisense RNA 1)
- Tent2 (terminal nucleotidyltransferase 2)
- Zswim8 (zinc finger, SWIM-type containing 8)
